RH-1
Homo sapiens, Harmonizome dataset GDSC Cell Line Gene Expression Profiles

Human rhabdomyosarcoma cell line. (BRENDA Tissue and Enzyme Source Ontology, BTO_0005378)

Set type: cell line
Association: gene-cell line associations by differential expression of gene across cell lines
Measurement: gene expression by microarray

High expression (278):
PSMD8 ANAPC1 NFU1 C5 HTR6 PREPL PDCD5 ZNF146 MYL10 CCT7 KLRG1 UTRN TAC1 MECR LSM14A POLR3C POLR2I PQBP1 MAP2K6 MFAP4 NAGK NDST4 TBCB GOT1 NEUROD6
GUF1 KCNN1 GSTM4 LIN7A UBA2 TPRKB CACNB2 MBTPS2 RFXANK CYP3A7 DDIT3 EMCN EEF1E1 COPZ1 RANBP2 ELK1 DLGAP1 SGCG DYNLL1 KMO UXT OTUD3 ADRB3 PECR ECH1
SRBD1 EIF4H MRPL22 SLITRK3 ARL3 MRPS12 RPP30 CEBPG TMEM185B NDUFC1 TRPM8 FDX1 TFCP2 LYPD1 SLC17A7 CDH12 DNM1L COLGALT2 DAB1 ELF2 CDK17 ABCE1 DLX5 BBS7 MDFI
ABHD6 TMEM70 CNTN6 MGAT4C MRPL42 NFKBIB SLC19A3 YPEL5 SCRG1 HOXD13 GLI1 RAB29 SH2B3 GTF2A2 ZNF79 TRPM4 SLCO5A1 MEIS1 CAMK1G TRHDE POP4 THADA SYN1 MARCHF1 WDR12
TIMM17B EIF3I USP27X BEX4 XPOT LSM8 PSME3 PDPR XPNPEP2 RNF114 UNC50 KCTD15 TCF12 CLCA1 DUS4L RAB28 RHOH TAF9 EIF2S2 R3HDM1 RABEPK WDR13 NLGN4Y LIN37 TBCC
TSN NECAP1 PPP1R1A GTF3C4 KRT10 SIRT2 PPP1R7 STX18 CHORDC1 DGUOK DYRK3 PDE1A STRAP LARP4 ZNF571 SS18 PDS5B PTPN4 MUC3B SCYL2 ABI2 EMG1 ZNF764 DDX18 CIAO1
DYNC1I1 NR0B1 MRPL39 TMEM177 GABRA5 ANAPC10 MED14 MAPK10 RUVBL1 COL21A1 JAKMIP2 OLFM1 B9D1 GPN2 TOX3 MED21 RAPGEF2 HSF1 STAMBP ACTR1B NKX6-1 NCKAP1L NPTX2 GPKOW PAPSS1
AIMP1 LY6H SLC7A10 CDH8 F2RL2 DKK2 STAU2 SIRAL2 CDK20 MYO10 SV2B PTPN13 PDE8A PSTPIP1 CDK16 INPP4A MERTK SAP30 TRIM25 DRD1 DOP1A CCT2 SAG STARD13 NSG1
SNRNP27 TMEM50A COX7A2L WDR33 RRAGB TSR1 ABCA11P DCAKD RORB RAB21 IMMT FAM53C TOMM22 IL1RAP NMB TMEM147 DUSP26 SSBP1 KCTD20 MACROH2A2 LRPPRC OR7E156P CHRNA9 ARMCX3 TFEC
RIOK2 HSPA9 PDSS1 GSTM1 NRBF2 ABCA5 CLCN5 HEMK2 ERBB4 TGFBRAP1 NAA15 WDR73 CES1 PPP2R2A UTS2 SLC12A5 ELP3 CYRIA LRP1B ECHDC1 L1TD1 NELL2 ANKRD7 EIF3K ZNF593
TBC1D15 FBL RPA2 TIMM8A EIF4G3 NDUFB11 GPR39 COPS4 AUP1 EPB41L5 RNF41 NME1 GRK5 SPART C1QBP ARFRP1 SOX2 HLCS FUZ DPYSL4 COX5B TTTY15 PTGER3 GARRE1 ME2
DCC IGF1 RABEP1

Low expression (338):
FAIM SPSB3 RAPSN COQ8A KHDRBS2 LAD1 TNNI1 CDX4 BIRC3 CBX7 RFPL1 GPRC5B MMP13 NMRK2 MYO1E LPP THUMPD1 FANCL UGGT2 MBNL3 GJA3 CYLD H2BC15 MCL1 DGCR8
PLAAT3 ADH6 ALDH6A1 NUP62 RDH8 SCN7A PRDM1 CDH5 SAGE1 LY6D CHST11 ADAMTS6 ZNF639 ACTB PTPRB ZNF749 HAPLN2 CALM1 CRYBA1 SETD6 CDK10 NLRX1 KCNE1 DIO1 CTNNA3
DIAPH1 CNR1 GPR75 PEX26 PACS1 MELTF MINK1 LGI1 TINF2 CSTF2T RBM4B ITGB7 CHD7 PBXIP1 KCNA5 SLC27A6 RPL36AL ABCC6 LOC57399 NCKIPSD RDH5 CRYBB3 TSPOAP1 IGLV6-57 CACNA1S
LAMP1 NDE1 LHCGR DHRS4 NRIP3 AMELY MUC4 MAB21L2 SUSD6 DMP1 LIPF DRP2 NSUN5 PADI4 OLAH SPINK2 DDX24 DPM3 MED15 TUBB1 IRF2BP1 LMOD1 GRIK3 CAMP PRKG2
CRYGA RALBP1 ZNF215 ABCA2 ATP8B1 SMCP MICALL2 IP6K2 LPCAT4 BAG5 ZHX3 STAT5A DHRS1 ENC1 GALNT1 PCDHB12 GRIP1 TF CAP1 INSIG1 ARHGAP1 ABCC8 LILRA3 CD160 CXCL1
KRT35 ECI1 FABP1 AKR1C4 DOK3 TLX1 H2AJ GPD2 CYP4A11 STAG2 PTPN18 PRKCQ PCDHB6 AQP8 DRD4 ACTG1 ANKRD1 CD14 DICER1 NT5E EMX1 ITGA3 MYEF2 TMPRSS11D EHD1
ERG CD44 PRKACG SCGB2A1 TALDO1 CDX1 PRLR ADAMTS8 PEX5L SPI1 MAP2K7 SGCD POU3F4 HSD3B1 CLDN3 OTOF RAC3 ATF6B ZNF710 ALPP S100A8 PCDHB3 PDE1C SCN2B SIGLEC8
C1GALT1 C1QA TSC2 MYL7 KITLG GZMH ABHD5 HSPA1B MMD ABTB2 SPARCL1 NCOA4 DEPDC5 SOX10 HMGA1 LXN SDK1 ADRB2 MARCHF8 XYLT2 MUC16 CCKBR CLEC1A FDPS STAMBPL1
TNFRSF10C SEC24C TADA3 TTC22 GDPD2 PRDM8 MXD3 PDLIM1 PSD4 BTG4 BSN KRT37 ARID3B DKKL1 OR3A1 ELL3 TRPC3 CEMIP FARP2 CFL1 ATG14 PMEPA1 TKT ABHD10 VRK3
PARD6A CORIN ARHGEF7 GPR18 HGFAC RABGGTA PDCD4 NUCB1 ST14 PRPF31 EDDM3A SMPD3 HEBP2 CDT1 GMFG PLIN2 EFNB2 GALR3 NFKBIA TRAM2 TNFRSF13B TMOD2 SLC34A1 OSBPL9 GPR25
CLIC3 MYH9 MAST4 ACBD3 KLKB1 LY75 CCN6 EXTL1 ACVR2B CSDC2 FUT3 CR1 METRN MUSK KRT38 MC5R PPIL2 XCL2 SLURP1 HMHB1 SOX30 FAM124B TMEM80 TRPC7 ME3
RARRES1 CDKN2B RNF126P1 CFAP45 CCR3 CSAG2 ARPP19 PCDHB1 MBNL2 TARBP1 UPK3B SPTLC2 MYF6 GDPD5 TGFBI SLC25A1 CAPN3 LGALS9 JPH2 ZNF385D LONP2 SH2D1A ADAMTS3 SFMBT1 MYO3A
FBXO46 HIGD1A APOA2 POMC VSX1 ZBTB44 HAVCR1 KAT5 ITPK1 ZBTB14 PIK3C2B CRTAM NME3 LPIN1 TBX6 NSUN5P1 MS4A5 TERF2 IGBP1 MTUS2 PMP22 LMO2 SLC6A6 WNT16 GABRA3
JRKL TESK2 WDR48 EYA2 MEPE DLEC1 FTO STIM1 DNAI1 RUNX1 LCT TLL2 TBC1D17
